TRMT1 (Homo sapiens): relations recorded in curated interaction databases

TRMT1 interacts with AARS1 (BioGRID) [PMID 35831314]; AARS2 (IntAct/BioGRID) [PMID 28514442, 34079125]; ACADVL (BioGRID) [PMID 35831314]; ACE2 (BioGRID) [PMID 36057605]; AGO2 (BioGRID) [PMID 24778252]; AIMP2 (BioGRID) [PMID 35831314]; AKAP11 (IntAct/BioGRID) [PMID 28514442]; AP1S1 (BioGRID) [PMID 35831314]; AP2M1 (BioGRID) [PMID 35831314]; APEX1 (BioGRID) [PMID 28986522]; ATG7 (BioGRID) [PMID 33961781]; ATP6V1B1 (BioGRID) [PMID 22939629]; ATP6V1B2 (BioGRID) [PMID 22939629]; C1QBP (BioGRID) [PMID 22863883]; CAP2 (BioGRID) [PMID 35831314]; CCNF (BioGRID) [PMID 33729478]; CFTR (IntAct) [PMID 35156780]; CHCHD2 (BioGRID) [PMID 27499296]; CHDH (IntAct/BioGRID) [PMID 28514442]; CLPX (IntAct/BioGRID) [PMID 28514442]; COMMD4 (BioGRID) [PMID 35831314]; COX8A (BioGRID) [PMID 34079125]; CSDE1 (BioGRID) [PMID 22863883]; CTPS1 (BioGRID) [PMID 26344197]; CUL3 (BioGRID) [PMID 35563538].
TRMT1 interacts with D2HGDH (IntAct/BioGRID) [PMID 28514442]; DARS1 (BioGRID) [PMID 22939629]; DCPS (BioGRID) [PMID 35831314]; DDX6 (BioGRID) [PMID 35831314]; DENR (BioGRID) [PMID 35831314]; DNAJB6 (BioGRID) [PMID 33961781]; DPP9 (IntAct/BioGRID) [PMID 28514442]; EFTUD2 (BioGRID) [PMID 28515276]; EP300 (BioGRID) [PMID 30110629, 33742100]; EPRS1 (BioGRID) [PMID 22939629]; EXD2 (BioGRID) [PMID 32877691]; EZH2 (BioGRID) [PMID 34619150]; FBXO32 (BioGRID) [PMID 33462405]; GANAB (BioGRID) [PMID 22863883]; GBE1 (BioGRID) [PMID 35831314]; GOLPH3 (BioGRID) [PMID 35831314]; H1-1 (BioGRID) [PMID 33961781]; HDAC3 (IntAct/BioGRID) [PMID 28514442]; HEMK1 (IntAct/BioGRID) [PMID 28514442]; HSPA8 (BioGRID) [PMID 32687490]; HSPD1 (IntAct/BioGRID) [PMID 29568061]; IAH1 (BioGRID) [PMID 35831314]; IARS1 (BioGRID) [PMID 22939629]; INS (BioGRID) [PMID 32457219]; JUP (BioGRID) [PMID 22863883].
TRMT1 interacts with KARS1 (BioGRID) [PMID 22939629]; KIF14 (BioGRID) [PMID 31586073]; LARS1 (BioGRID) [PMID 26344197]; LIPG (IntAct/BioGRID) [PMID 28514442, 33961781]; LIPH (BioGRID) [PMID 26186194]; LRRK2 (IntAct) [PMID 31046837]; MAGEA11 (IntAct/BioGRID/HPRD) [PMID 16189514, 21516116, 25416956, 32296183]; MRFAP1 (BioGRID) [PMID 33961781]; MYC (BioGRID) [PMID 36424410]; NARS1 (BioGRID) [PMID 22863883]; NDUFA12 (IntAct/BioGRID) [PMID 28514442]; NDUFS6 (IntAct/BioGRID) [PMID 28514442]; NHLRC2 (BioGRID) [PMID 35831314]; NOCT (IntAct/BioGRID) [PMID 28514442]; NTAQ1 (IntAct/BioGRID) [PMID 28514442, 33961781]; NUDC (BioGRID) [PMID 22939629]; P4HA2 (IntAct/BioGRID) [PMID 28514442]; PDE3A (BioGRID) [PMID 22863883]; PDHA1 (BioGRID) [PMID 34079125]; PDP1 (IntAct/BioGRID) [PMID 28514442]; PDPR (IntAct/BioGRID) [PMID 28514442]; PLEKHA4 (BioGRID) [PMID 31091453]; PPP1CA (BioGRID) [PMID 29669786]; PRKN (BioGRID) [PMID 35256949, 35509820]; PUF60 (BioGRID) [PMID 33961781].
TRMT1 interacts with QARS1 (BioGRID) [PMID 22939629]; RFPL4B (IntAct/BioGRID) [PMID 26186194, 28514442]; RNASE10 (BioGRID) [PMID 33961781]; RSAD1 (IntAct/BioGRID) [PMID 28514442]; RTF2 (BioGRID) [PMID 26344197]; SAMHD1 (BioGRID) [PMID 22863883]; SEC31A (BioGRID) [PMID 35831314]; SENP1 (IntAct/BioGRID) [PMID 28514442]; SEPTIN2 (BioGRID) [PMID 26344197]; SKAP1 (BioGRID) [PMID 26186194]; SSBP1 (BioGRID) [PMID 32877691]; STAT1 (BioGRID) [PMID 35831314]; TARBP2 (BioGRID) [PMID 24778252]; TCEAL1 (BioGRID) [PMID 33961781]; TERF1 (IntAct/BioGRID) [PMID 21044950]; THUMPD2 (BioGRID) [PMID 22939629]; TOP3B (BioGRID) [PMID 35748872]; TPRKB (BioGRID) [PMID 22939629]; TRAP1 (BioGRID) [PMID 34079125]; TRIM28 (BioGRID) [PMID 29955894]; TRIM67 (BioGRID) [PMID 36215168]; TRMT61A (BioGRID) [PMID 35831314]; TUBB2A (BioGRID) [PMID 33961781]; TWF1 (BioGRID) [PMID 22939629]; TXNDC5 (BioGRID) [PMID 22939629].
TRMT1 interacts with USP4 (IntAct/BioGRID) [PMID 28514442]; VBP1 (BioGRID) [PMID 22939629]; WIF1 (BioGRID) [PMID 33961781]; XPO7 (BioGRID) [PMID 35831314]; XRCC5 (BioGRID) [PMID 22863883]; YBEY (IntAct/BioGRID) [PMID 28514442, 33961781]; ZC3H3 (BioGRID) [PMID 33961781]; ZNF598 (BioGRID) [PMID 22939629].